# spondylometaphyseal dysplasia Megarbane-Dagher-Melike type

Organism: Rattus norvegicus
Source: Rat Genome Database disease ontology annotations
Evidence codes: ISO sequence orthology

A spondylometaphyseal dysplasia that has material basis in homozygous or compound heterozygous mutation in the PAM16 gene on chromosome 16p13.3.

Genes annotated directly (1):
- Pam16 (presequence translocase associated motor 16): ISO from OMIM

Identifier: DOID:0112304
Synonyms: Chondrodysplasia, Megarbane-Dagher-Melki Type; Megarbane-Dagher-Melike type chondrodysplasia; Megarbane-Dagher-Melki type of spondylometaphyseal dysplasia; PAM16-RELATED CONDITION; SMDMDM; spondylometaphyseal dysplasia, Megarbane-Dagher-Melki type
Parent terms: is a autosomal recessive disease; is a spondylometaphyseal dysplasia; is a Facies; is a Multiple Abnormalities; is a Dwarfism; is a Developmental Disabilities
